Organism: Homo sapiens
Source: Harmonizome
Phenotype-causing gene mutations of human phenotypes from disease knowledgebases

## anterior lenticonus
A conical projection of the anterior surface of the lens, occurring as a developmental anomaly. (Human Phenotype Ontology, HP_0011501)
Genes: COL4A3, COL4A4, COL4A5

## abnormality of the dentate nucleus
An abnormality of the dentate nucleus. (Human Phenotype Ontology, HP_0100321)
Genes: ATN1, CYP27A1, SLC20A2, WDR81

## skin dimple over apex of long bone angulation
Genes: ALPL

## absent fifth toenail
Genes: ARID1A

## decreased serum leptin
A decreased concentration of leptin in the blood. (Human Phenotype Ontology, HP_0003292)
Genes: AGPAT2, BSCL2, LEP

## abnormal rapid eye movement (rem) sleep
Abnormality of REM sleep. Phases of REM sleep are characterized by desynchronized EEG patterns, increases in heart rate and blood pressure, sympathetic activation, and a profound loss of muscle tonus except for the eye and middle-ear muscles. There are then phases of rapid eye movements. (Human Phenotype Ontology, HP_0002494)
Genes: HCRT

## decreased patellar reflex
Decreased intensity of the patellar reflex (also known as the knee jerk reflex). (Human Phenotype Ontology, HP_0011808)
Genes: DYNC1H1

## abnormality of the capitate bone
Genes: ATP7A, EVC, EVC2, FGFR3, FLNA

## mesomelic short stature
A type of disproportionate short stature characterized by disproportionate shortening of the medial parts of the extremities (forearm or lower leg). (Human Phenotype Ontology, HP_0008845)
Genes: SHOX

## loss of voice
Genes: SDHAF2, SDHC, SDHD

## hypoplastic iris stroma
Underdevelopment of the stroma of iris. (Human Phenotype Ontology, HP_0007990)
Genes: FOXC1, MITF, PAX3, PITX2

## pancreatic squamous cell carcinoma
A subtype of ductal pancreatic carcinoma that is thought to originate from squamous metaplasia of pancreatic ductal epithelium. (Human Phenotype Ontology, HP_0012142)
Genes: CDKN2A

## motor axonal neuropathy
Progressive impairment of function of motor axons with muscle weakness, atrophy, and cramps. The deficits are length-dependent, meaning that muscles innervated by the longest nerves are affected first, so that for instance the arms are affected at a later age than the onset of deficits involving the lower leg. (Human Phenotype Ontology, HP_0007002)
Genes: AAAS, AIFM1, COASY, GAN

## ascending aortic dissection
A separation of the layers within the wall of the ascending aorta. Tears in the intimal layer result in the propagation of dissection (proximally or distally) secondary to blood entering the intima-media space. (Human Phenotype Ontology, HP_0004933)
Genes: ACTA2, TGFBR1, TGFBR2

## increased serum serotonin
A increased concentration of serotonin in the blood. (Human Phenotype Ontology, HP_0003144)
Genes: NLGN4X

## antecubital pterygium
Pterygium affecting the elbow. This is a cutaneous web that can lead to severe flexion contracture of the elbow joint. Antecubital pterygium can be unilateral, bilateral, symmetric, or asysmmetric. (Human Phenotype Ontology, HP_0009760)
Genes: CHRNG, LMX1B

## abnormality of threonine metabolism
Abnormality of a threonine metabolic process. (Human Phenotype Ontology, HP_0010900)
Genes: GUCY2D

## primary open angle glaucoma
OMIM mapping confirmed by DO. [SN]. (Human Disease Ontology, DOID_1070)
Genes: NTF4, OPTN, WDR36

## absent fourth finger distal interphalangeal crease
Absence of the distal interphalangeal flexion creases of the fourth finger. (Human Phenotype Ontology, HP_0005780)
Genes: RBBP8

## iridescent posterior subcapsular cataract
A type of posterior subcapsular cataract characterized by an iridescent color. (Human Phenotype Ontology, HP_0007889)
Genes: CNBP

## tip-toe gait
An abnormal gait pattern characterized by the failue of the heel to contact the floor at the onset of stance during gait. (Human Phenotype Ontology, HP_0030051)
Genes: SPG11

## depigmentation/hyperpigmentation of skin
Genes: AKT1

## generalized arterial calcification
Calcification, that is, pathological deposition of calcium salts, affecting arteries distributed throughout the body. (Human Phenotype Ontology, HP_0004940)
Genes: ENPP1

## numerous pigmented freckles
Genes: ERCC4

## exercise-induced hemolysis
A form of hemolytic anemia that can be triggered by exertion. (Human Phenotype Ontology, HP_0005535)
Genes: PIEZO1

## abnormal germ cell morphology
Any structural anomaly of a reproductive cell. (Human Phenotype Ontology, HP_0012862)
Genes: DPY19L2, KLHL10, SEPTIN12

## hypoplastic distal humeri
Underdevelopment of the distal portion of the humerus. (Human Phenotype Ontology, HP_0005025)
Genes: GPC6

## abnormality of lysine metabolism
An abnormality of a lysine metabolic process. (Human Phenotype Ontology, HP_0010908)
Genes: AASS, DECR1, SLC3A1, SLC7A9

## eversion of lateral third of lower eyelids
Genes: KDM6A, KMT2D

## acute monocytic leukemia
OMIM mapping confirmed by DO. [SN]. (Human Disease Ontology, DOID_8864)
Genes: ELANE, KMT2A, RUNX1


Collection: HPO Gene-Disease Associations
